Organism: Danio rerio
Source: Alliance of Genome Resources disease annotations
Evidence codes: IEA electronic annotation

Associated genes (3):
- mpv17 (mitochondrial inner membrane protein MPV17): implicated via orthology, IEA based on MPV17 (Hsa), Mpv17 (Dme), SYM1 (Sce)
- mpv17l2 (MPV17 mitochondrial inner membrane protein like 2): implicated via orthology, IEA based on SYM1 (Sce)
- si:ch211-120k19.1 (si:ch211-120k19.1): implicated via orthology, IEA based on SYM1 (Sce)

Disease: mitochondrial DNA depletion syndrome 6
A mitochondrial DNA depletion syndrome that is characterized by infantile onset of progressive liver failure, often leading to death in the first year of life, and has material basis in autosomal recessive inheritance of homozygous or compound heterozygous mutation in the mitochondrial inner membrane protein MPV17 gene on chromosome 2p23.
Identifier: DOID:0080125
Synonyms: mitochondrial DNA depletion syndrome 6 (hepatocerebral type); MPV17-associated hepatocerebral MDS; MPV17-related hepatocerebral mitochondrial DNA depletion syndrome; MPV17-RELATED MITOCHONDRIAL DNA MAINTENANCE DEFECT; MTDPS6; Navajo familial neurogenic arthropathy
Parent terms: is a autosomal recessive disease; is a mitochondrial DNA depletion syndrome; is a liver disease; is a peripheral nervous system disease; is a Nervous System Heredodegenerative Disorders
